Organism: Homo sapiens
Source: Orphanet rare diseases and associated genes

Associated genes (1):
- REEP1 (receptor accessory protein 1): disease-causing germline mutation(s), PMID:22703882

Disease: Autosomal dominant spastic paraplegia type 31
A rare type of hereditary spastic paraplegia usually characterized by a pure phenotype of proximal weakness of the lower extremities with spastic gait and brisk reflexes, with a bimodal age of onset of either childhood or adulthood (>30 years). In some cases, it can present as a complex phenotype with additional associated manifestations including peripheral neuropathy, bulbar palsy (with dysarthria and dysphagia), distal amyotrophy, and impaired distal vibration sense.
Identifier: ORPHA:101011
Parent terms: is a Pure or complex autosomal dominant spastic paraplegia
